microRNA set: PAX7
Species: Homo sapiens
Database: miEAA, miRTarBase mature

microRNAs (11):
hsa-miR-129-5p, hsa-miR-2355-3p, hsa-miR-27b-3p, hsa-miR-4475, hsa-miR-4646-3p, hsa-miR-4778-3p, hsa-miR-4797-5p, hsa-miR-5007-5p, hsa-miR-6740-3p, hsa-miR-7845-5p, hsa-miR-924
